Organism: Rattus norvegicus
Source: Gene Ontology annotations
Aspect: molecular function
Evidence codes: IEA electronic annotation; ISO sequence orthology

Genes annotated directly (2):
- Pkd1l3 (polycystin 1 like 3, transient receptor potential channel interacting): contributes to, ISO
- Pkd2l1 (polycystin 2 like 1, transient receptor potential cation channel): contributes to, IEA; ISO

Shown not to apply (1):
- Pkd1l3 : enables, ISO

GO term: sour taste receptor activity
Combining with soluble sour compounds to initiate a change in cell activity. These receptors are responsible for the sense of sour taste.
Identifier: GO:0033040
Parent terms: is a taste receptor activity
